Relations of Homo sapiens RAB21 in MSigDB transcription factor motif sets, through Pathway Commons

RAB21 has its expression controlled by MAZ; MEF2A; ZHX2.